Organism: Homo sapiens
Source: Harmonizome dataset Reactome Pathways 2024
Set type: pathway
Association: protein-pathway associations from curated pathways
Measurement: association by literature curation

Genes (137):
- H2BC1 (H2B clustered histone 1)
- RPA3 (replication protein A3)
- ORC3 (origin recognition complex subunit 3)
- CDK2 (cyclin dependent kinase 2)
- PSMB3 (proteasome 20S subunit beta 3)
- PSMC4 (proteasome 26S subunit, ATPase 4)
- CDK1 (cyclin dependent kinase 1)
- PSMD3 (proteasome 26S subunit, non-ATPase 3)
- H2BC17 (H2B clustered histone 17)
- SFN (stratifin)
- PSMA3 (proteasome 20S subunit alpha 3)
- UBA52 (ubiquitin A-52 residue ribosomal protein fusion product 1)
- RMI1 (RecQ mediated genome instability 1)
- PSMD8 (proteasome 26S subunit, non-ATPase 8)
- PKMYT1 (protein kinase, membrane associated tyrosine/threonine 1)
- BRCA1 (BRCA1 DNA repair associated)
- PSMA5 (proteasome 20S subunit alpha 5)
- H2BC14 (H2B clustered histone 14)
- HERC2 (HECT and RLD domain containing E3 ubiquitin protein ligase 2)
- UBC (ubiquitin C)
- ATRIP (ATR interacting protein)
- MCM2 (minichromosome maintenance complex component 2)
- UBE2N (ubiquitin conjugating enzyme E2 N)
- ORC1 (origin recognition complex subunit 1)
- BRCC3 (BRCA1/BRCA2-containing complex subunit 3)
- YWHAG (tyrosine 3-monooxygenase/tryptophan 5-monooxygenase activation protein gamma)
- H2BC13 (H2B clustered histone 13)
- MCM6 (minichromosome maintenance complex component 6)
- KAT5 (lysine acetyltransferase 5)
- PSMC2 (proteasome 26S subunit, ATPase 2)
- UBE2V2 (ubiquitin conjugating enzyme E2 V2)
- EXO1 (exonuclease 1)
- MCM5 (minichromosome maintenance complex component 5)
- PSMA7 (proteasome 20S subunit alpha 7)
- PSMC1 (proteasome 26S subunit, ATPase 1)
- YWHAE (tyrosine 3-monooxygenase/tryptophan 5-monooxygenase activation protein epsilon)
- PSMA4 (proteasome 20S subunit alpha 4)
- RAD1 (RAD1 checkpoint DNA exonuclease)
- NBN (nibrin)
- H3-4 (H3.4 histone, cluster member)
- CDC25C (cell division cycle 25C)
- PSMD14 (proteasome 26S subunit, non-ATPase 14)
- CCNB1 (cyclin B1)
- RAD50 (RAD50 double strand break repair protein)
- YWHAH (tyrosine 3-monooxygenase/tryptophan 5-monooxygenase activation protein eta)
- CHEK2 (checkpoint kinase 2)
- H2BC15 (H2B clustered histone 15)
- H2BC11 (H2B clustered histone 11)
- PSMC3 (proteasome 26S subunit, ATPase 3)
- ORC6 (origin recognition complex subunit 6)
- PSMD11 (proteasome 26S subunit, non-ATPase 11)
- TOP3A (DNA topoisomerase III alpha)
- RAD9B (RAD9 checkpoint clamp component B)
- PSMD2 (proteasome 26S subunit ubiquitin receptor, non-ATPase 2)
- RHNO1 (RAD9-HUS1-RAD1 interacting nuclear orphan 1)
- CLSPN (claspin)
- PSMB7 (proteasome 20S subunit beta 7)
- BABAM1 (BRISC and BRCA1 A complex member 1)
- GTSE1 (G2 and S-phase expressed 1)
- MCM3 (minichromosome maintenance complex component 3)
- PSMB5 (proteasome 20S subunit beta 5)
- SEM1 (SEM1 26S proteasome subunit)
- PSMC6 (proteasome 26S subunit, ATPase 6)
- MCM8 (minichromosome maintenance 8 homologous recombination repair factor)
- PSMB6 (proteasome 20S subunit beta 6)
- H4C1 (H4 clustered histone 1)
- H2BC3 (H2B clustered histone 3)
- RPA2 (replication protein A2)
- BABAM2 (BRISC and BRCA1 A complex member 2)
- PSMB2 (proteasome 20S subunit beta 2)
- ATM (ATM serine/threonine kinase)
- TP53 (tumor protein p53)
- PSMD1 (proteasome 26S subunit, non-ATPase 1)
- MCM10 (minichromosome maintenance 10 replication initiation factor)
- ATR (ATR checkpoint kinase)
- RFC2 (replication factor C subunit 2)
- H2BC21 (H2B clustered histone 21)
- CDC25A (cell division cycle 25A)
- PSMA6 (proteasome 20S subunit alpha 6)
- ADRM1 (ADRM1 26S proteasome ubiquitin receptor)
- YWHAB (tyrosine 3-monooxygenase/tryptophan 5-monooxygenase activation protein beta)
- YWHAQ (tyrosine 3-monooxygenase/tryptophan 5-monooxygenase activation protein theta)
- WEE1 (WEE1 G2 checkpoint kinase)
- PSMB1 (proteasome 20S subunit beta 1)
- BARD1 (BRCA1 associated RING domain 1)
- RBBP8 (RB binding protein 8, endonuclease)
- UBB (ubiquitin B)
- YWHAZ (tyrosine 3-monooxygenase/tryptophan 5-monooxygenase activation protein zeta)
- PSMD6 (proteasome 26S subunit, non-ATPase 6)
- H2BC5 (H2B clustered histone 5)
- TOPBP1 (DNA topoisomerase II binding protein 1)
- H2BC12L (H2B clustered histone 12 like)
- BLM (BLM RecQ like helicase)
- CDC6 (cell division cycle 6)
- MCM7 (minichromosome maintenance complex component 7)
- TP53BP1 (tumor protein p53 binding protein 1)
- CHEK1 (checkpoint kinase 1)
- MRE11 (MRE11 double strand break repair nuclease)
- PSMD13 (proteasome 26S subunit, non-ATPase 13)
- CDC45 (cell division cycle 45)
- RFC3 (replication factor C subunit 3)
- RFC4 (replication factor C subunit 4)
- RNF168 (ring finger protein 168)
- BRIP1 (BRCA1 interacting DNA helicase 1)
- DBF4 (DBF4-CDC7 kinase regulatory subunit)
- RFC5 (replication factor C subunit 5)
- H2BC4 (H2B clustered histone 4)
- MDC1 (mediator of DNA damage checkpoint 1)
- ORC4 (origin recognition complex subunit 4)
- RMI2 (RecQ mediated genome instability 2)
- CCNB2 (cyclin B2)
- H2AX (H2A.X variant histone)
- H2BC12 (H2B clustered histone 12)
- PSMC5 (proteasome 26S subunit, ATPase 5)
- DNA2 (DNA replication helicase/nuclease 2)
- RNF8 (ring finger protein 8)
- ABRAXAS1 (abraxas 1, BRCA1 A complex subunit)
- HUS1 (HUS1 checkpoint clamp component)
- WRN (WRN RecQ like helicase)
- ORC5 (origin recognition complex subunit 5)
- H2BC9 (H2B clustered histone 9)
- RAD17 (RAD17 checkpoint clamp loader component)
- PSMB4 (proteasome 20S subunit beta 4)
- PIAS4 (protein inhibitor of activated STAT 4)
- RPA1 (replication protein A1)
- PSMD7 (proteasome 26S subunit, non-ATPase 7)
- UIMC1 (ubiquitin interaction motif containing 1)
- PSMA1 (proteasome 20S subunit alpha 1)
- MCM4 (minichromosome maintenance complex component 4)
- RPS27A (ribosomal protein S27a)
- PSMD12 (proteasome 26S subunit, non-ATPase 12)
- RAD9A (RAD9 checkpoint clamp component A)
- NSD2 (nuclear receptor binding SET domain protein 2)
- H2BC26 (H2B clustered histone 26)
- CDC7 (cell division cycle 7)
- ORC2 (origin recognition complex subunit 2)
- PSMA2 (proteasome 20S subunit alpha 2)

Gene list: G2/M Checkpoints
Link: https://reactome.org/PathwayBrowser/#/R-HSA-69481
